Organism: Homo sapiens
Source: MSigDB 2026.2.Hs, GO molecular function

Members (22):
CYP3A4, CYP2B6, CYP2C19, CYP1A1, CYP4F12, CYP2D6, CYP2A13, CYP4A11, CYP2C18, CYP1B1, CYP4A22, CYP4F2, CYP2S1, CYP2C9, CYP2A6, CYP2E1, CYP2A7, CYP1A2, CYP2C8, CYP2J2, CYP4Z1, CYP2F1

Set: GOMF_ARACHIDONATE_MONOOXYGENASE_ACTIVITY
arachidonate monooxygenase activity
Exact source: GO:0008391
